Transcription factor: Foxa2 (forkhead box A2)
Organism: Mus musculus
Source: TFLink, small- and large-scale evidence (part 2 of 4)

Targets, continued:
Dynlt4, Dyrk1a, Dyrk1b, Dyrk2, Dyrk3, Dysf, Dzank1, Dzip1l, Dzip3, E030025P04Rik, E030030I06Rik, E130114P18Rik, E130116L18Rik, E130208F15Rik, E2f1, E2f2, E2f3, E2f4, E2f5, E2f6, E2f7, E2f8, E4f1, Eaf1, Eaf2,
Eapp, Ears2, Ebag9, Ebf1, Ebf2, Ebf3, Ebf4, Ebna1bp2, Ebp, Ebpl, Ecd, Ece1, Ece2, Ecel1, Ech1, Echdc1, Echdc2, Echdc3, Echs1, Eci1, Eci2, Eci3, Ecm1, Ecpas, Ecrg4,
Ecscr, Ecsit, Ect2, Eda, Eda2r, Edar, Edaradd, Edc3, Edc4, Edem1, Edem2, Edem3, Edf1, Edn3, Ednra, Ednrb, Edrf1, Eea1, Eed, Eef1a1, Eef1akmt1, Eef1akmt2, Eef1akmt3, Eef1akmt4, Eef1b2,
Eef1d, Eef1e1, Eef1g, Eef2, Eef2k, Eef2kmt, Eefsec, Eeig1, Eeig2, Eepd1, Efcab11, Efcab12, Efcab14, Efcab5, Efcab6, Efcab7, Efcab9, Efcc1, Efemp1, Efemp2, Efhc1, Efhc2, Efhd2, Efl1, Efna1,
Efna2, Efna3, Efna5, Efnb1, Efnb2, Efr3a, Efs, Eftud2, Egf, Egfem1, Egfl7, Egflam, Egfr, Egln1, Egln2, Egln3, Egr1, Egr2, Egr3, Egr4, Ehbp1, Ehd1, Ehd2, Ehd3, Ehd4,
Ehhadh, Ehmt1, Ehmt2, Ei24, Eid1, Eid2, Eid2b, Eif1, Eif1a, Eif1ad, Eif1b, Eif2a, Eif2ak1, Eif2ak2, Eif2ak3, Eif2ak4, Eif2b1, Eif2b2, Eif2b3, Eif2b4, Eif2b5, Eif2d, Eif2s1, Eif2s2, Eif2s3x,
Eif3a, Eif3b, Eif3c, Eif3d, Eif3e, Eif3f, Eif3g, Eif3h, Eif3i, Eif3j1, Eif3k, Eif3l, Eif3m, Eif4a1, Eif4a2, Eif4a3, Eif4b, Eif4e, Eif4e2, Eif4e3, Eif4ebp1, Eif4ebp2, Eif4ebp3, Eif4enif1, Eif4g1,
Eif4g2, Eif4g3, Eif4h, Eif5, Eif5a, Eif5a2, Eif5b, Eif6, Eipr1, Elac1, Elac2, Elapor1, Elapor2, Elavl1, Elavl2, Elavl4, Elf1, Elf2, Elf3, Elf5, Elk1, Elk3, Elk4, Ell, Ell2,
Ell3, Elmo1, Elmo2, Elmo3, Elmod2, Elmod3, Eln, Eloa, Eloc, Elof1, Elovl1, Elovl2, Elovl5, Elovl6, Elovl7, Elp1, Elp2, Elp3, Elp4, Elp5, Elp6, Emb, Emc1, Emc10, Emc2,
Emc3, Emc4, Emc6, Emc7, Emc8, Emc9, Eme1, Eme2, Emg1, Emid1, Eml1, Eml2, Eml3, Eml4, Eml6, Emp1, Emsy, Emx2, Enah, Enc1, Endod1, Endog, Endov, Eng, Engase,
Enho, Enkd1, Enkur, Eno1, Eno2, Eno4, Enoph1, Enox1, Enox2, Enpep, Enpp3, Enpp4, Enpp5, Ensa, Entpd1, Entpd3, Entpd5, Entpd6, Entpd7, Entpd8, Entr1, Entrep1, Entrep3, Eny2, Eogt,
Eomes, Ep300, Ep400, Epas1, Epb41, Epb41l1, Epb41l2, Epb41l4a, Epb41l4b, Epb41l5, Epc1, Epc2, Epcam, Epdr1, Epg5, Epha1, Epha2, Epha3, Epha4, Epha6, Epha7, Ephb1, Ephb2, Ephb3, Ephb4,
Ephb6, Ephx3, Ephx4, Epm2a, Epm2aip1, Epn1, Epn2, Epn3, Epo, Epop, Epor, Eprs1, Eps15, Eps15l1, Eps8, Eps8l1, Eps8l2, Eral1, Erap1, Erbb2, Erbb3, Erbin, Erc1, Erc2, Ercc1,
Ercc2, Ercc3, Ercc4, Ercc5, Ercc6, Ercc6l2, Ercc8, Erfe, Erg28, Ergic1, Ergic2, Ergic3, Erh, Eri1, Eri2, Eri3, Erich1, Erich2, Erich5, Erich6, Erlec1, Erlin1, Erlin2, Erln, Ermap,
Ermn, Ermp1, Ern1, Ero1a, Ero1b, Erp27, Erp29, Erp44, Errfi1, Esam, Esco1, Esco2, Esd, Esf1, Esp6, Espl1, Espn, Espnl, Esr1, Esr2, Esrp1, Esrp2, Esrra, Esrrg, Ess2,
Esyt1, Esyt2, Etaa1, Etf1, Etfa, Etfb, Etfbkmt, Etfdh, Etfrf1, Etl4, Etnk1, Etnk2, Etnppl, Ets1, Ets2, Etv1, Etv3, Etv4, Etv5, Etv6, Eva1a, Eva1b, Eva1c, Evc2, Evi5,
Evi5l, Evpl, Evx1, Ewsr1, Exd1, Exd2, Exo1, Exo5, Exoc1, Exoc2, Exoc3, Exoc4, Exoc5, Exoc6b, Exoc7, Exoc8, Exog, Exosc1, Exosc10, Exosc2, Exosc3, Exosc4, Exosc5, Exosc7, Exosc8,
Exosc9, Exph5, Ext1, Ext2, Extl1, Extl2, Extl3, Eya1, Eya2, Eya3, Ezh1, Ezh2, Ezr, F10, F11, F11r, F13b, F2, F2rl1, F5, F7, F8, F830045P16Rik, F8a, F9,
Faah, Faap100, Faap20, Faap24, Fabp1, Fabp2, Fabp5, Fadd, Fads2, Fads6, Faf1, Faf2, Fah, Fahd1, Fahd2a, Faim, Fam107a, Fam107b, Fam110a, Fam110b, Fam110c, Fam110d, Fam111a, Fam114a1, Fam114a2,
Fam117a, Fam117b, Fam120a, Fam120b, Fam124a, Fam124b, Fam131a, Fam131c, Fam133b, Fam135a, Fam13a, Fam13b, Fam13c, Fam149a, Fam149b, Fam151b, Fam161a, Fam161b, Fam162a, Fam167a, Fam168a, Fam168b, Fam169b, Fam171a1, Fam171b,
Fam174a, Fam174b, Fam174c, Fam180a, Fam181b, Fam184a, Fam185a, Fam187b, Fam193a, Fam193b, Fam204a, Fam20a, Fam20b, Fam20c, Fam216a, Fam217b, Fam219a, Fam219b, Fam220a, Fam221a, Fam221b, Fam222a, Fam222b, Fam227a, Fam227b,
Fam228b, Fam229b, Fam234a, Fam234b, Fam241b, Fam32a, Fam3a, Fam3c, Fam3d, Fam43a, Fam43b, Fam47e, Fam50a, Fam50b, Fam53a, Fam53b, Fam53c, Fam72a, Fam76a, Fam76b, Fam78b, Fam81a, Fam89b, Fam8a1, Fam90a1b,
Fam91a1, Fam98a, Fam98b, Fan1, Fanca, Fancb, Fancc, Fancd2, Fancf, Fancg, Fanci, Fancl, Fancm, Fank1, Fap, Far1, Farp1, Farp2, Fars2, Farsa, Fas, Fasn, Fastk, Fastkd1, Fastkd2,
Fastkd3, Fastkd5, Fat1, Fate1, Fau, Faxc, Fbf1, Fbh1, Fbl, Fblim1, Fbll1, Fbln1, Fbln2, Fbln5, Fbln7, Fbn1, Fbp1, Fbp2, Fbrsl1, Fbxl12, Fbxl13, Fbxl14, Fbxl15, Fbxl16, Fbxl17,
Fbxl18, Fbxl19, Fbxl2, Fbxl20, Fbxl22, Fbxl3, Fbxl4, Fbxl5, Fbxl6, Fbxl7, Fbxl8, Fbxl9, Fbxo10, Fbxo11, Fbxo16, Fbxo17, Fbxo21, Fbxo22, Fbxo24, Fbxo25, Fbxo27, Fbxo28, Fbxo30, Fbxo31, Fbxo32,
Fbxo33, Fbxo34, Fbxo36, Fbxo38, Fbxo4, Fbxo42, Fbxo43, Fbxo45, Fbxo46, Fbxo47, Fbxo48, Fbxo5, Fbxo6, Fbxo7, Fbxo8, Fbxo9, Fbxw11, Fbxw13, Fbxw17, Fbxw2, Fbxw4, Fbxw5, Fbxw7, Fbxw8, Fbxw9,
Fcf1, Fcgr3, Fcgrt, Fcho2, Fchsd1, Fchsd2, Fcmr, Fcna, Fcrl1, Fcsk, Fdft1, Fdps, Fdx1, Fdx2, Fdxacb1, Fdxr, Fech, Fem1a, Fem1b, Fem1c, Fen1, Fer1l4, Fer1l6, Ferd3l, Fermt1,
Fermt2, Fermt3, Ferry3, Fetub, Fev, Fez1, Fezf1, Ffar1, Ffar2, Ffar4, Fga, Fgb, Fgd2, Fgd4, Fgd6, Fgf1, Fgf12, Fgf15, Fgf16, Fgf18, Fgf2, Fgf20, Fgf22, Fgf7, Fgf8,
Fgf9, Fgfr1, Fgfr2, Fgfr3, Fgfr4, Fgfrl1, Fgg, Fggy, Fgl1, Fh1, Fhad1, Fhdc1, Fhip1a, Fhip1b, Fhip2a, Fhip2b, Fhit, Fhl1, Fhl2, Fhl3, Fhl4, Fhod1, Fhod3, Fibp, Ficd,
Fig4, Fign, Fignl1, Filip1, Filip1l, Fimp1, Fip1l1, Fis1, Fitm1, Fitm2, Fiz1, Fjx1, Fkbp10, Fkbp14, Fkbp15, Fkbp1a, Fkbp1b, Fkbp2, Fkbp3, Fkbp4, Fkbp5, Fkbp7, Fkbp8, Fkbp9, Fkbpl,
Fkrp, Fktn, Flacc1, Flad1, Flcn, Flg2, Fli1, Flii, Flna, Flnb, Flnc, Flot1, Flot2, Flrt2, Flrt3, Flt1, Flt3l, Flvcr1, Flvcr2, Flywch1, Flywch2, Fmc1, Fmn1, Fmn2, Fmnl1,
Fmnl3, Fmo1, Fmo2, Fmo4, Fmo5, Fmo6, Fmod, Fmr1, Fn1, Fn3k, Fn3krp, Fnbp1, Fnbp1l, Fnbp4, Fndc11, Fndc3a, Fndc3b, Fndc3c1, Fndc4, Fnip2, Fnta, Fntb, Focad, Folr1, Fos,
Fosb, Fosl1, Fosl2, Foxa1, Foxa2, Foxa3, Foxc1, Foxc2, Foxd2, Foxf1, Foxf2, Foxg1, Foxj1, Foxj2, Foxj3, Foxk1, Foxk2, Foxl1, Foxl2, Foxm1, Foxn2, Foxn3, Foxo1, Foxo3, Foxo4,
Foxo6, Foxp1, Foxp2, Foxp4, Foxq1, Foxred1, Foxred2, Foxs1, Fpgs, Fpgt, Fra10ac1, Fras1, Frat1, Frat2, Frem1, Frem2, Frg1, Frg2f1, Frk, Frmd4a, Frmd4b, Frmd5, Frmd6, Frmd7, Frmd8,
Frmpd1, Frrs1l, Frs2, Frs3, Fry, Fryl, Frzb, Fsbp, Fscn1, Fscn3, Fsd1l, Fsip1, Fst, Fstl1, Fstl3, Fstl5, Ftcd, Fth1, Ftl1, Fto, Ftsj1, Ftsj3, Fubp1, Fubp3, Fuca2,
Fundc1, Fundc2, Fuom, Furin, Fus, Fut1, Fut10, Fut4, Fut8, Fuz, Fv1, Fxn, Fxr1, Fxr2, Fxyd1, Fxyd3, Fxyd5, Fxyd6, Fyco1, Fyn, Fyttd1, Fzd1, Fzd10, Fzd2, Fzd3,
Fzd4, Fzd5, Fzd6, Fzd7, Fzd8, Fzd9, Fzr1, G0s2, G2e3, G3bp1, G3bp2, G430095P16Rik, G6pc1, G6pc2, G6pc3, G6pdx, Gaa, Gab1, Gab2, Gabarap, Gabarapl1, Gabarapl2, Gabbr2, Gabpa, Gabpb1,
Gabpb2, Gabrb2, Gabrb3, Gabrp, Gabrq, Gabrr2, Gad1, Gadd45b, Gadd45g, Gadd45gip1, Gak, Gal, Gal3st1, Galc, Gale, Galk1, Galk2, Galns, Galnt1, Galnt10, Galnt11, Galnt13, Galnt15, Galnt17, Galnt18,
Galnt2, Galnt3, Galnt4, Galnt7, Galnt9, Galr3, Galt, Gamt, Gan, Ganab, Ganc, Gap43, Gapdh, Gapdhrt, Gapdhs, Gapt, Gapvd1, Gar1, Garem1, Garin1a, Garin5a, Garnl3, Garre1, Gars1, Gart,
Gas1, Gas2, Gas2l1, Gas6, Gas7, Gask1a, Gast, Gata2, Gata3, Gata3os, Gata3un, Gata4, Gata5, Gata6, Gatad1, Gatad2a, Gatad2b, Gatb, Gatc, Gatd1, Gatd3a, Gatm, Gba1, Gba2, Gbe1,
Gbf1, Gbp10, Gbp11, Gbp2, Gbp4, Gbp5, Gbp6, Gbp7, Gbx2, Gc, Gca, Gcat, Gcc1, Gcc2, Gcdh, Gcfc2, Gcg, Gch1, Gchfr, Gck, Gckr, Gclc, Gclm, Gcn1, Gcnt1,
Gcnt2, Gcnt4, Gcsam, Gcsh, Gdap1, Gdap2, Gde1, Gdf1, Gdf10, Gdf15, Gdf5, Gdf9, Gdi1, Gdi2, Gdpd2, Gdpd5, Gdpgp1, Gem, Gemin2, Gemin4, Gemin5, Gemin6, Gemin7, Gemin8, Gen1,
Get3, Get4, Gfap, Gfer, Gfi1b, Gfm1, Gfm2, Gfod1, Gfod2, Gfpt1, Gfpt2, Gfra1, Gfral, Gfus, Gga1, Gga2, Gga3, Ggact, Ggct, Ggcx, Ggh, Ggn, Ggnbp1, Ggnbp2, Ggps1,
Ggt1, Ggt5, Ggt6, Ggt7, Ggta1, Ghdc, Ghitm, Ghr, Gid4, Gid8, Gigyf2, Gimap6, Gimap9, Gimd1, Gin1, Ginm1, Gins1, Gins2, Gins3, Gins4, Gipc1, Gipc2, Gipr, Git1, Git2,
Gja1, Gja4, Gja5, Gjb1, Gjb2, Gjb3, Gjb6, Gjc1, Gjd3, Gk, Gk5, Gkap1, Gkn1, Gla, Glb1, Glb1l, Glcci1, Glce, Gldc, Gle1, Glg1, Gli1, Gli2, Gli3, Glipr1l1,
Glipr2, Glis1, Glis2, Glis3, Glmn, Glmp, Glo1, Glod4, Glra1, Glra2, Glrx2, Glrx3, Glrx5, Gls, Gls2, Glt28d2, Glt6d2, Glt8d1, Glt8d2, Gltp, Gltpd2, Glud1, Glul, Glyat, Glyatl3,
Glyr1, Gm10032, Gm10135, Gm10190, Gm10277, Gm10300, Gm10306, Gm10337, Gm10382, Gm10384, Gm10428, Gm10447, Gm10549, Gm10643, Gm10644, Gm10645, Gm10684, Gm10699, Gm10715, Gm10717, Gm10718, Gm10719, Gm10720, Gm10722, Gm10762,
Gm10778, Gm10800, Gm10837, Gm10840, Gm10912, Gm10941, Gm10961, Gm11042, Gm11084, Gm11146, Gm11149, Gm11168, Gm11172, Gm11175, Gm11444, Gm11541, Gm11627, Gm11733, Gm12185, Gm12258, Gm12689, Gm12830, Gm13283, Gm14401, Gm15217,
Gm1527, Gm15446, Gm15557, Gm15737, Gm16253, Gm17087, Gm17324, Gm17364, Gm17455, Gm17535, Gm17545, Gm17604, Gm17720, Gm19426, Gm20390, Gm20422, Gm20431, Gm20441, Gm20449, Gm20458, Gm20489, Gm20503, Gm20517, Gm20521, Gm20537,
Gm20538, Gm20547, Gm20604, Gm20661, Gm20695, Gm20696, Gm20708, Gm20715, Gm21738, Gm21886, Gm21969, Gm21972, Gm21974, Gm21981, Gm21983, Gm21985, Gm21992, Gm26566, Gm266, Gm26602, Gm26897, Gm26920, Gm26938, Gm26965, Gm27021,
Gm27029, Gm28036, Gm28042, Gm28043, Gm28044, Gm28047, Gm28051, Gm28557, Gm28778, Gm29394, Gm29427, Gm29609, Gm2a, Gm3086, Gm3336, Gm3625, Gm37240, Gm37988, Gm38303, Gm42421, Gm42688, Gm42791, Gm42878, Gm42957, Gm43302,
Gm43552, Gm43720, Gm43738, Gm44501, Gm44503, Gm4491, Gm4791, Gm4894, Gm49342, Gm49486, Gm4952, Gm49948, Gm5082, Gm5113, Gm5142, Gm5148, Gm5269, Gm527, Gm5444, Gm5447, Gm5464, Gm5468, Gm5475, Gm5478, Gm5600,
Gm5617, Gm6133, Gm6658, Gm6899, Gm7008, Gm8247, Gm826, Gm973, Gm9776, Gm9821, Gm9837, Gm9903, Gm9922, Gm9944, Gm9945, Gm9949, Gm9955, Gm9958, Gmcl1, Gmds, Gmeb1, Gmeb2, Gmfb, Gmfg, Gmppa,
Gmpr, Gmpr2, Gmps, Gna11, Gna12, Gna13, Gna14, Gna15, Gnai1, Gnai2, Gnai3, Gnao1, Gnaq, Gnas, Gnat1, Gnat2, Gnaz, Gnb1, Gnb1l, Gnb2, Gnb3, Gne, Gng10, Gng11, Gng5,
Gng7, Gng8, Gngt2, Gnl2, Gnl3, Gnl3l, Gnmt, Gnpat, Gnpda1, Gnpda2, Gnpnat1, Gnptab, Gnptg, Gns, Golga1, Golga2, Golga3, Golga4, Golga5, Golga7, Golgb1, Golim4, Golm1, Golm2, Golph3,
Golph3l, Golt1b, Gon7, Gopc, Gorab, Gorasp1, Gorasp2, Gosr1, Gosr2, Got1, Got1l1, Got2, Gp2, Gpaa1, Gpalpp1, Gpam, Gpat2, Gpat3, Gpat4, Gpatch1, Gpatch11, Gpatch2, Gpatch2l, Gpatch3, Gpatch4,
Gpatch8, Gpbp1, Gpbp1l1, Gpc1, Gpc2, Gpc5, Gpc6, Gpcpd1, Gpd1, Gpd1l, Gpd2, Gper1, Gpha2, Gphn, Gphr, Gpi1, Gpkow, Gpld1, Gpm6b, Gpn1, Gpn2, Gpn3, Gpr107, Gpr108, Gpr119,
Gpr137, Gpr137c, Gpr139, Gpr146, Gpr153, Gpr155, Gpr158, Gpr160, Gpr161, Gpr176, Gpr180, Gpr19, Gpr3, Gpr35, Gpr39, Gpr63, Gpr65, Gpr68, Gpr75, Gpr85, Gpr88, Gprasp1, Gprasp3, Gprc5a, Gprc5c,
Gprc6a, Gprin1, Gprin2, Gprin3, Gps1, Gps2, Gpsm1, Gpsm2, Gpt, Gpt2, Gpx1, Gpx2, Gpx3, Gpx4, Gpx7, Gpx8, Gramd1a, Gramd1b, Gramd1c, Gramd2a, Gramd2b, Gramd4, Grb10, Grb14, Grb2,
Grb7, Grcc10, Greb1, Greb1l, Grep1, Grhl2, Grhl3, Grhpr, Gria3, Grid1, Grid2, Grid2ip, Grifin, Grik2, Grik4, Grin1, Grin2c, Grin3a, Grin3b, Grina, Grip1, Gripap1, Grk2, Grk3, Grk4,
Grk5, Grk6, Grm1, Grm2, Grm7, Grm8, Grn, Grp, Grpel1, Grpel2, Grpr, Grsf1, Grtp1, Grwd1, Gsap, Gsdma2, Gsdmd, Gsdme, Gse1, Gsk3a, Gsk3b, Gskip, Gsn, Gspt1, Gss,
Gsta3, Gsta4, Gstcd, Gstk1, Gstm1, Gstm2, Gstm4, Gstm5, Gstm6, Gstm7, Gsto1, Gsto2, Gstp3, Gstt1, Gstt2, Gstt3, Gstz1, Gsx1, Gtf2a1, Gtf2a1l, Gtf2a2, Gtf2b, Gtf2e1, Gtf2e2, Gtf2f1,
Gtf2f2, Gtf2h1, Gtf2h2, Gtf2h3, Gtf2h4, Gtf2h5, Gtf2i, Gtf2ird1, Gtf2ird2, Gtf3a, Gtf3c1, Gtf3c2, Gtf3c3, Gtf3c4, Gtf3c5, Gtf3c6, Gtpbp1, Gtpbp10, Gtpbp2, Gtpbp3, Gtpbp4, Gtpbp6, Gtpbp8, Gtse1, Guca2a,
Gucd1, Gucy1a1, Gucy2c, Guf1, Guk1, Gulo, Gulp1, Gusb, Gxylt1, Gxylt2, Gypc, Gys1, Gys2, Gzf1, Gzmg, Gzmk, Gzmn, H13, H1f0, H1f1, H1f10, H1f2, H1f3, H1f4, H2-Ab1,
H2-M3, H2-T23, H2-T24, H2ac11, H2ac13, H2ac15, H2ac18, H2ac20, H2ac21, H2ac22, H2ac23, H2ac25, H2ac4, H2ac6, H2ac7, H2ac8, H2aj, H2ax, H2az1, H2az2, H2bc1, H2bc14, H2bc18, H2bc21, H2bc22,
H2bc27, H2bc3, H2bc4, H2bc7, H2bc9, H3-3a, H3c1, H3c2, H4c1, H6pd, Habp2, Hacd1, Hacd2, Hacd3, Hacd4, Hace1, Hacl1, Hacl2, Hadh, Hadha, Hadhb, Hagh, Haghl, Hal, Hand2,
Hao1, Hap1, Hapln1, Hapln2, Harbi1, Hars1, Hars2, Has2, Hat1, Haus1, Haus2, Haus3, Haus4, Haus5, Haus6, Haus8, Havcr1, Havcr2, Hax1, Hba-x, Hbegf, Hbp1, Hbq1b, Hbs1l, Hc,
Hcar1, Hcfc1, Hcfc1r1, Hcfc2, Hck, Hcn2, Hcrt, Hdac10, Hdac11, Hdac4, Hdac5, Hdac6, Hdac7, Hdac8, Hdac9, Hddc2, Hddc3, Hdgf, Hdgfl2, Hdhd2, Hdhd3, Hdhd5, Hdlbp, Heatr1, Heatr3,
Heatr5a, Heatr5b, Heatr6, Hebp1, Hebp2, Heca, Hectd1, Hectd3, Hectd4, Hecw2, Heg1, Helb, Hells, Helq, Helt, Helz, Helz2, Hemgn, Hemk1, Hemk2, Henmt1, Hepacam2, Herc1, Herc2, Herc3,
Herc4, Herc6, Herpud1, Herpud2, Hes1, Hes3, Hes6, Hes7, Hexa, Hexb, Hexd, Hexim1, Hexim2, Hey2, Heyl, Hfe, Hfm1, Hgd, Hgf, Hgfac, Hgh1, Hgs, Hgsnat, Hhat, Hhex,
Hibadh, Hibch, Hic1, Hic2, Hif1a, Hif1an, Hif3a, Higd2a, Hikeshi, Hilpda, Hinfp, Hint1, Hint2, Hint3, Hip1, Hip1r, Hipk1, Hipk2, Hipk3, Hipk4, Hira, Hirip3, Hist1h2ap, Hivep1, Hivep2,
Hivep3, Hjurp, Hjv, Hk1, Hkdc1, Hlf, Hltf, Hlx, Hmbox1, Hmbs, Hmces, Hmcn1, Hmg20a, Hmg20b, Hmga1, Hmga2, Hmgb1, Hmgb2, Hmgb3, Hmgcl, Hmgcll1, Hmgcr, Hmgcs1, Hmgcs2, Hmgn2,
Hmgn3, Hmgn5, Hmgxb3, Hmgxb4, Hmmr, Hmox1, Hmox2, Hnf1a, Hnf1b, Hnf4a, Hnmt, Hnrnpa0, Hnrnpa1, Hnrnpa2b1, Hnrnpa3, Hnrnpab, Hnrnpc, Hnrnpd, Hnrnpdl, Hnrnpf, Hnrnph1, Hnrnph2, Hnrnph3, Hnrnpk, Hnrnpl,
Hnrnpll, Hnrnpr, Hnrnpu, Hnrnpul1, Hnrnpul2, Hoga1, Homer1, Homer2, Homez, Hook1, Hook2, Hook3, Hopx, Hoxa1, Hoxa10, Hoxa11, Hoxa2, Hoxa3, Hoxa4, Hoxa5, Hoxa7, Hoxa9, Hoxb1, Hoxb2, Hoxb3,
Hoxb4, Hoxb5, Hoxb6, Hoxb7, Hoxc12, Hoxc13, Hoxc5, Hoxc6, Hoxd1, Hoxd4, Hoxd8, Hp, Hp1bp3, Hpcal1, Hpcal4, Hpd, Hpdl, Hpgd, Hpgds, Hpn, Hps1, Hps3, Hps4, Hps5, Hps6,
Hpse, Hpx, Hr, Hras, Hrct1, Hrg, Hrob, Hs1bp3, Hs2st1, Hs3st1, Hs3st3a1, Hs3st3b1, Hs3st6, Hs6st1, Hs6st3, Hsbp1, Hscb, Hsd11b1, Hsd17b10, Hsd17b11, Hsd17b12, Hsd17b14, Hsd17b2, Hsd17b4, Hsd17b7,
Hsd3b1, Hsd3b7, Hsdl2, Hsf1, Hsf2, Hsf4, Hsp90aa1, Hsp90ab1, Hsp90b1, Hspa12b, Hspa13, Hspa14, Hspa1b, Hspa4, Hspa4l, Hspa5, Hspa8, Hspa9, Hspb1, Hspb2, Hspb6, Hspb8, Hspb9, Hspbap1, Hspbp1,
Hspd1, Hspe1, Hspg2, Hsph1, Htatsf1, Htr1b, Htra1, Htra2, Htra3, Hus1, Hus1b, Huwe1, Hvcn1, Hyal1, Hyal2, Hyal3, Hycc1, Hycc2, Hydin, Hyi, Hykk, Hyls1, Hyou1, Hypk, Iah1,
Iapp, Iars1, Iars2, Iba57, Ibtk, Ica1, Ica1l, Icam1, Icam2, Icam5, Ice1, Ice2, Icmt, Icosl, Id1, Id2, Id3, Id4, Idh1, Idh2, Idh3a, Idh3b, Idh3g, Idi1, Ido1,
Ido2, Ids, Idua, Ier2, Ier3ip1, Ier5, Ier5l, Iffo1, Iffo2, Ifi27, Ifi27l2a, Ifi27l2b, Ifi30, Ifi35, Ifih1, Ifit1, Ifit1bl1, Ifit2, Ifitm1, Ifitm2, Ifitm5, Ifitm7, Ifnar1, Ifne, Ifngr1,
Ifnlr1, Ifrd1, Ifrd2, Ift122, Ift140, Ift172, Ift20, Ift22, Ift25, Ift27, Ift38, Ift43, Ift46, Ift52, Ift54, Ift56, Ift57, Ift70a1, Ift74, Ift80, Ift81, Ift88, Iftap, Igbp1, Igf1,
Igf1r, Igf2, Igf2bp2, Igfals, Igfbp1, Igfbp2, Igfbp4, Igfbp5, Igfbp6, Igfbp7, Igflr1, Ighmbp2, Ighv1-85, Ighv1-9, Ighv2-6-8, Ighv9-1, Igkv19-93, Igkv4-81, Igkv6-25, Igsf1, Igsf11, Igsf23, Igsf3, Igsf5, Igsf6,
Igsf8, Igsf9, Igsf9b, Iigp1, Ik, Ikbip, Ikbkb, Ikbke, Ikbkg, Ikzf2, Ikzf4, Ikzf5, Il10ra, Il10rb, Il11ra1, Il13, Il15, Il15ra, Il16, Il17d, Il17rc, Il17rd, Il17re, Il18, Il18r1,
Il19, Il1b, Il1r1, Il1r2, Il1rap, Il1rl2, Il1rn, Il20ra, Il20rb, Il22ra1, Il24, Il25, Il2rg, Il33, Il34, Il3ra, Il4, Il4i1, Il4ra, Il6, Il6ra, Il6st, Il7, Ildr1, Ildr2,
Ilf2, Ilf3, Ilk, Ilkap, Ilrun, Immp1l, Immp2l, Immt, Imp3, Imp4, Impa1, Impa2, Impdh1, Impdh2, Ina, Inafm1, Inafm2, Inava, Incenp, Ing1, Ing2, Ing3, Ing4, Ing5, Inha,
Inhba, Inhca, Inip, Inka1, Inmt, Ino80, Ino80b, Ino80c, Ino80d, Ino80e, Inpp1, Inpp4a, Inpp4b, Inpp5a, Inpp5b, Inpp5e, Inpp5f, Inpp5j, Inpp5k, Inppl1, Ins1, Ins2, Insc, Insig1, Insig2,
Insl3, Insl5, Insl6, Insm1, Insm2, Insr, Insrr, Insyn1, Insyn2a, Ints1, Ints10, Ints11, Ints12, Ints13, Ints14, Ints2, Ints3, Ints5, Ints6, Ints6l, Ints7, Ints8, Ints9, Intu, Invs,
Ip6k1, Ip6k2, Ipcef1, Ipmk, Ipo11, Ipo13, Ipo4, Ipo5, Ipo7, Ipo9, Ipp, Ippk, Iqank1, Iqcb1, Iqcc, Iqce, Iqcg, Iqch, Iqck, Iqgap1, Iqgap2, Iqgap3, Iqsec1, Iqsec3, Iqub,
Irag1, Irak1, Irak1bp1, Irak2, Irak3, Irak4, Ireb2, Irf1, Irf2, Irf2bp1, Irf2bp2, Irf2bpl, Irf3, Irf5, Irf6, Irf7, Irf8, Irf9, Irgm1, Irgq, Irs1, Irs2, Irs4, Irx1, Irx3,
Irx6, Isca1, Isca2, Iscu, Isg20, Isg20l2, Isl1, Islr, Islr2, Ism1, Ism2, Isoc1, Isoc2a, Isoc2b, Ist1, Isy1, Isyna1, Itch, Itfg1, Itfg2, Itga1, Itga10, Itga11, Itga2, Itga2b,
Itga3, Itga4, Itga5, Itga6, Itga8, Itga9, Itgad, Itgal, Itgav, Itgax, Itgb1, Itgb1bp1, Itgb3bp, Itgb5, Itgb8, Itih1, Itih2, Itih3, Itih4, Itih5, Itln1, Itm2b, Itm2c, Itpa, Itpk1,
Itpkb, Itpkc, Itpr1, Itpr2, Itpr3, Itprid2, Itprip, Itpripl1, Itpripl2, Itsn1, Itsn2, Ivd, Ivns1abp, Iws1, Izumo1, Izumo4, Jade1, Jade3, Jag1, Jagn1, Jak1, Jak2, Jak3, Jakmip1, Jam2,
Jam3, Jarid2, Jazf1, Jdp2, Jhy, Jkamp, Jmjd1c, Jmjd4, Jmjd6, Jmjd7, Jmjd8, Jmy, Josd1, Josd2, Jph1, Jpt1, Jpt2, Jrkl, Jtb, Jun, Junb, Jund, Jup, Kalrn, Kank1,
Kank2, Kank4, Kansl1, Kansl1l, Kansl2, Kansl3, Kars1, Kash5, Kat14, Kat2a, Kat2b, Kat5, Kat6a, Kat6b, Kat7, Kat8, Katna1, Katnal1, Katnal2, Katnb1, Katnbl1, Katnip, Kazald1, Kazn, Kbtbd11,
Kbtbd12, Kbtbd2, Kbtbd3, Kbtbd4, Kbtbd6, Kbtbd7, Kbtbd8, Kcmf1, Kcna4, Kcna7, Kcnab1, Kcnab2, Kcnab3, Kcnb1, Kcnb2, Kcnc1, Kcnc2, Kcnc3, Kcnd2, Kcnd3, Kcne2, Kcne3, Kcne4, Kcng2, Kcnh1,
Kcnh2, Kcnh5, Kcnh6, Kcnh7, Kcnip3, Kcnip4, Kcnj1, Kcnj16, Kcnj2, Kcnj4, Kcnj8, Kcnj9, Kcnk1, Kcnk16, Kcnk2, Kcnk4, Kcnk5, Kcnk6, Kcnma1, Kcnmb1, Kcnmb3, Kcnmb4, Kcnn2, Kcnq1, Kcnq2,
Kcnq3, Kcnq5, Kcns1, Kcns2, Kcns3, Kcnu1, Kcnv2, Kctd1, Kctd10, Kctd11, Kctd12, Kctd13, Kctd14, Kctd15, Kctd17, Kctd18, Kctd2, Kctd20, Kctd3, Kctd5, Kctd6, Kctd7, Kctd8, Kctd9, Kdelr1,
Kdelr2, Kdelr3, Kdf1, Kdg4, Kdm1a, Kdm1b, Kdm2b, Kdm3a, Kdm3b, Kdm4a, Kdm4b, Kdm4c, Kdm4d, Kdm5a, Kdm5b, Kdm5c, Kdm5d, Kdm6a, Kdm6b, Kdm7a, Kdm8, Kdsr, Keap1, Kel, Khdc4,
Khdrbs1, Khdrbs2, Khk, Khnyn, Khsrp, Kiaa0100, Kiaa0895, Kif11, Kif12, Kif13a, Kif13b, Kif14, Kif15, Kif16b, Kif17, Kif18a, Kif18b, Kif1a, Kif1b, Kif20a, Kif20b, Kif21a, Kif21b, Kif22, Kif23,
Kif24, Kif26a, Kif26b, Kif28, Kif2a, Kif2c, Kif3a, Kif3b, Kif4, Kif5a, Kif5b, Kif5c, Kif6, Kif7, Kif9, Kifap3, Kifbp, Kifc2, Kifc5b, Kin, Kirrel1, Kirrel2, Kiss1r, Kit, Kitl,
Kiz, Klb, Klc1, Klc2, Klc3, Klc4, Klf10, Klf11, Klf13, Klf14, Klf15, Klf16, Klf2, Klf3, Klf4, Klf5, Klf7, Klf9, Klhdc10, Klhdc2, Klhdc3, Klhdc4, Klhdc7a, Klhdc8a, Klhdc8b,
Klhdc9, Klhl1, Klhl10, Klhl11, Klhl12, Klhl13, Klhl15, Klhl17, Klhl18, Klhl2, Klhl20, Klhl21, Klhl23, Klhl24, Klhl25, Klhl26, Klhl28, Klhl29, Klhl3, Klhl32, Klhl33, Klhl35, Klhl36, Klhl38, Klhl42,
Klhl6, Klhl7, Klhl8, Klhl9, Klk1, Klk1b4, Klk8, Klkb1, Klrg2, Kmt2a, Kmt2b, Kmt2d, Kmt2e, Kmt5a, Kmt5b, Kmt5c, Kndc1, Kng1, Kng2, Knl1, Knop1, Knstrn, Kntc1, Kpna1, Kpna2,
Kpna3, Kpna4, Kpna7, Kpnb1, Kptn, Krabd3, Krcc1, Kremen1, Kri1, Krit1, Krr1, Krt1, Krt18, Krt19, Krt20, Krt23, Krt25, Krt27, Krt4, Krt40, Krt7, Krt8, Krt80, Krt83, Krt84,
Krtap1-3, Krtap10-29, Krtap10-33, Krtap16-1, Krtap16-3, Krtap17-1, Krtap24-1, Krtap4-7, Krtap5-5, Krtap9-21, Krtcap2, Ksr1, Ksr2, Kti12, Ktn1, Kxd1, Ky, Kyat3, Kynu, L1td1, L2hgdh, L3hypdh, L3mbtl1, L3mbtl2, L3mbtl3,
L3mbtl4, Lacc1, Lactb, Lactb2, Lad1, Lag3, Lama2, Lama3, Lama4, Lama5, Lamb1, Lamb2, Lamb3, Lamc1, Lamc2, Lamc3, Lamp1, Lamp2, Lamp5, Lamtor1, Lamtor2, Lamtor3, Lamtor4, Lamtor5, Lancl1,
Lancl2, Lap3, Laptm4a, Laptm4b, Large1, Large2, Larp1, Larp1b, Larp4, Larp4b, Larp7, Lars1, Las1l, Lasp1, Lat, Lats1, Lats2, Layn, Lbh, Lbhd1, Lbp, Lbr, Lca5, Lcat, Lce1a2,
Lclat1, Lcmt1, Lcmt2, Lcn5, Lcor, Lcorl, Lcp1, Lctl, Ldaf1, Ldah, Ldb1, Ldb2, Ldb3, Ldha, Ldhb, Ldhd, Ldlr, Ldlrad3, Ldlrad4, Ldlrap1, Leap2, Lef1, Lefty1, Lekr1, Lemd2,
Lemd3, Lenep, Leng1, Leng8, Leng9, Leo1, Lepr, Leprot, Leprotl1, Letm1, Letm2, Letmd1, Lfng, Lgals1, Lgals12, Lgals2, Lgals3, Lgals3bp, Lgals4, Lgals7, Lgals8, Lgals9, Lgalsl, Lgi1, Lgi2,
Lgi4, Lgmn, Lgr4, Lgr6, Lhcgr, Lhfpl2, Lhfpl3, Lhfpl6, Lhfpl7, Lhpp, Lhx1, Lhx6, Lias, Liat1, Lif, Lifr, Lig1, Lig3, Lig4, Lima1, Limch1, Limd1, Limd2, Lime1, Limk1,
Limk2, Lims1, Lims2, Lin28a, Lin28b, Lin37, Lin52, Lin54, Lin7a, Lin7b, Lin7c, Lin9, Lingo1, Lingo2, Lins1, Lipa, Lipc, Lipe, Lipg, Liph, Lipi, Lipt1, Lipt2, Litaf, Lix1,
Lix1l, Llgl1, Llgl2, Llph, Lman1, Lman2, Lman2l, Lmbr1, Lmbr1l, Lmbrd1, Lmbrd2, Lmcd1, Lmf1, Lmf2, Lmln, Lmna, Lmnb1, Lmnb2, Lmntd1, Lmntd2, Lmo1, Lmo2, Lmo3, Lmo4, Lmo7,
Lmtk2, Lmtk3, Lmx1a, Lmx1b, Lnpep, Lnpk, Lnx1, Lnx2, Lonp1, Lonp2, Lonrf1, Lonrf2, Lonrf3, Lox, Loxl1, Loxl3, Lpar1, Lpar2, Lpar3, Lpar6, Lpcat1, Lpcat2, Lpcat3, Lpcat4, Lpgat1,
Lpin1, Lpin2, Lpin3, Lpo, Lpp, Lratd1, Lrba, Lrch1, Lrch3, Lrch4, Lrfn2, Lrfn3, Lrfn4, Lrfn5, Lrg1, Lrguk, Lrif1, Lrig1, Lrig2, Lrig3, Lrmda, Lrp1, Lrp10, Lrp11, Lrp12,
Lrp1b, Lrp2bp, Lrp3, Lrp4, Lrp5, Lrp6, Lrp8, Lrpap1, Lrpprc, Lrr1, Lrrc1, Lrrc14, Lrrc14b, Lrrc15, Lrrc17, Lrrc18, Lrrc2, Lrrc20, Lrrc23, Lrrc24, Lrrc27, Lrrc28, Lrrc3, Lrrc34, Lrrc36,
Lrrc39, Lrrc3c, Lrrc4, Lrrc40, Lrrc41, Lrrc42, Lrrc43, Lrrc45, Lrrc46, Lrrc47, Lrrc49, Lrrc4c, Lrrc51, Lrrc52, Lrrc56, Lrrc57, Lrrc58, Lrrc59, Lrrc61, Lrrc63, Lrrc66, Lrrc7, Lrrc71, Lrrc72, Lrrc73,
Lrrc74b, Lrrc75a, Lrrc75b, Lrrc8a, Lrrc8b, Lrrc8d, Lrrc9, Lrrcc1, Lrrfip1, Lrrfip2, Lrriq1, Lrriq3, Lrriq4, Lrrk1, Lrrk2, Lrrn1, Lrrn4cl, Lrrtm1, Lrrtm3, Lrsam1, Lrtm1, Lrtm2, Lrwd1, Lsg1, Lsm1,
Lsm10, Lsm11, Lsm12, Lsm14a, Lsm14b, Lsm2, Lsm3, Lsm4, Lsm5, Lsm6, Lsm7, Lsm8, Lsmem1, Lsp1, Lsr, Lss, Lta, Lta4h, Ltbp1, Ltbp2, Ltbp4, Ltbr, Ltc4s, Ltn1, LTO1,
Ltv1, Luc7l, Luc7l2, Luc7l3, Lurap1, Lurap1l, Luzp1, Lxn, Ly6g2, Ly9, Lyar, Lyl1, Lyn, Lynx1, Lypd6, Lypla1, Lypla2, Lyplal1, Lyrm1, Lyrm2, Lyrm4, Lyrm7, Lyrm9, Lyset, Lysmd1,
Lysmd2, Lysmd3, Lysmd4, Lyst, Lyzl1, Lyzl4, Lzic, Lztfl1, Lztr1, Lzts2, Lzts3, M6pr, Mab21l3, Macf1, Macir, Maco1, Macrod1, Macrod2, Macroh2a1, Macroh2a2, Mad1l1, Mad2l1, Mad2l1bp, Mad2l2, Madd,
Maea, Maf, Maf1, Mafa, Mafb, Maff, Mafg, Mafk, Mageb3, Maged1, Maged2, Magee2, Mageh1, Magel2, Magi1, Magi2, Magi3, Magix, Magoh, Magohb, Magt1, Maip1, Mak, Mak16, Mal2,
Mall, Malsu1, Malt1, Mamdc2, Mamdc4, Maml1, Maml2, Maml3, Mamld1, Mamstr, Man1a, Man1b1, Man1c1, Man2a1, Man2a2, Man2b2, Man2c1, Manba, Manbal, Manea, Maneal, Manf, Mansc1, Maoa, Maob,
Map10, Map1a, Map1b, Map1lc3a, Map1lc3b, Map1s, Map2, Map2k1, Map2k2, Map2k3, Map2k4, Map2k5, Map2k6, Map2k7, Map3k1, Map3k10, Map3k12, Map3k14, Map3k2, Map3k20, Map3k3, Map3k4, Map3k5, Map3k6, Map3k7,
Map3k7cl, Map3k8, Map3k9, Map4, Map4k1, Map4k2, Map4k3, Map4k4, Map4k5, Map6, Map7, Map7d1, Map9, Mapda, Mapk1, Mapk10, Mapk14, Mapk15, Mapk1ip1, Mapk1ip1l, Mapk3, Mapk6, Mapk7, Mapk8, Mapk8ip3,
Mapk9, Mapkap1, Mapkapk3, Mapkapk5, Mapkbp1, Mapre1, Mapre2, Mapre3, Marchf1, Marchf2, Marchf3, Marchf4, Marchf5, Marchf6, Marchf7, Marchf8, Marchf9, Marf1, Mark1, Mark2, Mark3, Mark4, Mars1, Mars2, Marveld1,
Marveld2, Marveld3, Mas1, Maskbp3, Masp1, Mast2, Mast3, Mast4, Mastl, Mat1a, Mat2a, Mat2b, Matcap1, Matk, Matn3, Matr3, Mau2, Mavs, Max, Mb21d2, Mbd2, Mbd3, Mbd4, Mbd5, Mbd6,
Mbip, Mbl2, Mblac1, Mblac2, Mbnl1, Mbnl2, Mboat2, Mboat7, Mbp, Mbtd1, Mbtps1, Mbtps2, Mc5r, Mcat, Mcc, Mccc2, Mcee, Mcf2l, Mcfd2, Mchr1, Mcl1, Mcm10, Mcm2, Mcm3, Mcm3ap,
Mcm4, Mcm6, Mcm7, Mcm8, Mcmbp, Mcmdc2, Mcoln1, Mcoln2, Mcoln3, Mcph1, Mcrip1, Mcrip2, Mctp1, Mctp2, Mcts1, Mcts2, Mcu, Mcub, Mcur1, Mdc1, Mdfi, Mdga1, Mdh1, Mdh1b, Mdh2,
Mdm2, Mdm4, Mdn1, Me1, Me2, Me3, Mea1, Meaf6, Meak7, Mecom, Mecp2, Mecr, Med1, Med10, Med11, Med12, Med12l, Med13, Med13l, Med14, Med15, Med16, Med17, Med18, Med19,
Med20, Med21, Med22, Med24, Med25, Med26, Med27, Med28, Med29, Med30, Med31, Med4, Med6, Med7, Med8, Med9, Medag, Mef2a, Mef2b, Mef2c, Mef2d, Megf10, Megf11, Megf6, Megf8,
Mei1, Mei4, Meig1, Meiosin, Meis1, Meis2, Melk, Meltf, Memo1, Men1, Meox1, Mep1a, Mepce, Mertk, Mesd, Mest, Met, Metap1, Metap1d, Metap2, Methig1, Metrn, Metrnl, Mettl1, Mettl13,
Mettl14, Mettl15, Mettl16, Mettl17, Mettl18, Mettl2, Mettl21a, Mettl21e, Mettl22, Mettl23, Mettl24, Mettl25, Mettl25b, Mettl26, Mettl28, Mettl3, Mettl4, Mettl5, Mettl6, Mettl8, Mettl9, Mex3a, Mex3b, Mex3c, Mex3d,
Mfap1a, Mfap1b, Mfap2, Mfap3, Mfap3l, Mfap4, Mfap5, Mff, Mfge8, Mfhas1, Mfn1, Mfn2, Mfng, Mfsd1, Mfsd11, Mfsd2a, Mfsd2b, Mfsd6, Mfsd6l, Mfsd8, Mga, Mgarp, Mgat1, Mgat2, Mgat3,
Mgat4a, Mgat4b, Mgat5, Mgat5b, Mgll, Mgme1, Mgmt, Mgp, Mgrn1, Mgst1, Mgst2, Mgst3, Mia, Mia2, Mia3, Mib1, Mib2, Mical1, Mical2, Micall1, Micall2, Micos10, Micos13, Micu1, Micu2,
Micu3, Mid1, Mid1ip1, Mideas, Midn, Mief1, Mief2, Mien1, Mier1, Mier2, Mier3, Mif4gd, Miga1, Miga2, Miip, Mill2, Milr1, Mims1, Mims2, Minar1, Mindy1, Mindy2, Mindy3, Mindy4, Minpp1,
Mios, Mipep, Mipol1, Mis18a, Mis18bp1, Misfa, Misp, Misp3, Mitd1, Mitf, Mix23, Mixl1, Mki67, Mkks, Mkln1, Mknk1, Mknk2, Mkrn1, Mkrn2, Mkrn3, Mks1, Mkx, Mlec, Mlf1, Mlf2
